GOMF_TRANSMEMBRANE_ASCORBATE_FERRIREDUCTASE_ACTIVITY
Mus musculus, MSigDB 2026.2.Mm, GO molecular function

transmembrane ascorbate ferrireductase activity

Exact source: GO:0140571

Members (5):
Cybrd1, Cyb561d2, Cyb561, Cyb561a3, Cyb561d1
